Set: PMC9800263-mmc2.xlsx-Up In PC-3 0 1 Ug pDNA-Gene Name
Species: Homo sapiens
Database: Enrichr library Rummagene signatures
Study: PMC9800263
Set type: gene sets mined from supplementary tables of open-access papers
Resource: https://rummagene.com/

Labelled up (761):
ABCB11, ABCC9, ABCD1, ACE2, ACHE, ACKR4, ACOD1, ACP7, ACSL5, ACTA2, ACTN2, ACVRL1, ADAM21, ADAMTS1, ADAMTS5, ADAP1, ADAR, ADGRE1, ADGRF4, ADGRL2, ADM, ADM2, ADPRM, AFF3, AFP,
AGBL2, AGR2, AIM2, AIPL1, AKAP5, AKAP7, ALPK1, ANG, ANGPT1, ANGPTL4, ANKRD1, ANKRD44, ANO3, APOBEC3B, APOBEC3D, APOBEC3F, APOBEC3G, APOBEC3H, APOD, APOL1, APOL2, APOL3, APOL4, APOL6, ARHGAP15,
ARL14, ARL14EPL, ARL9, ARRDC3, ATF3, ATP10A, ATP10D, B2M, B3GNT2, B3GNT7, BATF2, BAZ1A, BBC3, BCL2L13, BCL2L14, BCO1, BEST3, BIRC2, BIRC3, BLZF1, BST2, BTC, C1R, C1S, C3,
C3AR1, CA13, CACNA1I, CACNB4, CACNG6, CACNG8, CALHM5, CAPSL, CARD6, CASP1, CASP4, CASP5, CASP7, CASP8, CAVIN2, CBLN3, CCDC181, CCDC73, CCIN, CCL20, CCL22, CCL26, CCL5, CCNA1, CCR1,
CCR4, CCRL2, CCSER1, CD274, CD34, CD47, CD68, CD7, CD96, CDH12, CDH13, CDK18, CDKL5, CDKN1A, CEACAM1, CEACAM21, CEACAM5, CEACAM6, CEACAM7, CEBPB, CEBPD, CFAP45, CFAP54, CFH, CGAS,
CH25H, CHAC1, CHMP5, CHRNA1, CHRNB1, CHRNB2, CHSY3, CITED2, CKAP4, CLDN23, CLEC7A, CLTRN, CMPK2, CMTR1, CNDP2, CNP, CNTN2, COL17A1, CP, CPA2, CPEB2, CPEB3, CPED1, CPNE8, CREBRF,
CSF1, CSF2, CTAGE1, CTAGE15, CTAGE4, CTAGE6, CTAGE8, CTAGE9, CTSS, CX3CL1, CXCL1, CXCL10, CXCL11, CXCL16, CXCL2, CXCL3, CXCL5, CXCL6, CXCL9, CXXC4, CYP2J2, CYTH1, DAPP1, DCDC2, DCP1A,
DDIT3, DDIT4, DDO, DDR2, DDX4, DDX60, DENND3, DENND5A, DHRS9, DNAJB4, DNAJB9, DNER, DSP, DTX3L, DUSP1, DUSP10, DUSP16, DYNLT1, EBF4, EDN1, EGR1, EHD4, EIF2AK2, ELF1, ELOVL6,
ELOVL7, ENDOD1, EPGN, EPHA5, EPHA7, EPSTI1, ERAP1, ERLN, ESPNL, ETS2, EXOC3L1, FA2H, FAM3B, FAM3D, FAP, FAS, FBXO32, FBXO6, FCGR1A, FCGR1BP, FGF1, FGF13, FGF5, FLRT3, FLT3LG,
FMR1, FRMPD1, FRMPD4, FYB1, FZD5, GABRA6, GAL3ST4, GALNT3, GARIN4, GATA4, GATA6, GBP1, GBP2, GBP3, GBP4, GBP5, GBP7, GCH1, GCNT1, GCNT3, GCNT4, GDF15, GEM, GMNC, GMPR,
GNB4, GPM6A, GRIK5, GRINA, GRIP2, GSAP, GSDMC, GTPBP2, H2BC18, H2BC26, HBB, HBD, HDAC9, HDX, HEATR4, HEG1, HELB, HELZ2, HERC6, HERPUD1, HES7, HFE, HIP1R, HMCN2, HMOX1,
HNF4G, HOXB3, HOXB4, HOXB9, HOXD13, HOXD3, HOXD4, HOXD8, HSH2D, HSPA5, HYAL4, ICAM1, ID1, ID3, IDO1, IFI27, IFI27L1, IFI27L2, IFI30, IFI35, IFI44, IFI44L, IFIH1, IFIT1, IFIT1B,
IFIT2, IFIT3, IFITM1, IFITM2, IFITM3, IFNA1, IFNA10, IFNA13, IFNA14, IFNA16, IFNA17, IFNA2, IFNA21, IFNA4, IFNA5, IFNA6, IFNA7, IFNA8, IFNB1, IFNL1, IFNL2, IFNL3, IFNLR1, IGFBP3, IGFBP6,
IKZF2, IL12A, IL15, IL15RA, IL16, IL1A, IL1RN, IL20RA, IL20RB, IL22RA1, IL24, IL2RG, IL4I1, IL6, IL7, IL7R, IRF1, IRF2, IRF6, IRF9, ISG15, ISG20, ITIH4, ITIH6, JAK2,
JAM2, JDP2, JUNB, KCNE4, KCNJ2, KCNT2, KCNV1, KCTD14, KDM7A, KIAA0040, KIAA1217, KLF4, KLF6, KLHDC7B, KMO, KRT14, KRT16, KRT17, KRT33A, KRT75, LAMA1, LAMA3, LAMP3, LAP3, LGALS3BP,
LGALS8, LGALS9, LGALS9B, LGALS9C, LGMN, LIF, LIMA1, LIN52, LIPG, LIPH, LMO2, LNPEP, LPAR4, LRCH2, LRIG3, LRP1B, LRP2, LURAP1L, LY6E, MAK, MANF, MAP2, MAP3K8, MAPK8IP2, MASTL,
MCL1, MFSD12, MIA2, MLKL, MMD2, MMP13, MNDA, MOB3C, MOBP, MOV10, MR1, MSX1, MT1X, MT2A, MTCL3, MTMR11, MUC1, MUC13, MVP, MX1, MX2, MXD1, MYD88, MYH7B, N4BP1,
NAB2, NAGK, NAPA, NAT8, NAT8B, NAV3, NBN, NCF2, NCKAP5, NCOA7, NECTIN2, NEURL3, NEUROG2, NFE2L3, NFIL3, NFKBIA, NFKBIZ, NIM1K, NKD1, NKX3-1, NLRC5, NMI, NOCT, NOD1, NOX3,
NPC1L1, NPPC, NR4A2, NR5A2, NT5C3A, NT5E, NUAK2, NUB1, NUDCD1, NUGGC, NUPR1, OAS1, OAS2, OAS3, OASL, OGFR, OPTN, OR4C6, OTUD1, OTUD4, OVOL1, PABIR3, PAQR9, PARP10, PARP12,
PARP14, PARP8, PARP9, PATL2, PCDH15, PCDH17, PCGF5, PDCD1LG2, PDGFRL, PDIA4, PDP1, PDZD2, PFKFB4, PGGHG, PHACTR4, PHAF1, PHF11, PI15, PI4K2B, PIK3AP1, PITX2, PIWIL4, PLA1A, PLA2G1B, PLA2G4A,
PLA2G4C, PLA2G4D, PLAUR, PLCG2, PLEKHA4, PLEKHN1, PLSCR1, PLSCR4, PMAIP1, PML, PNPT1, PNRC1, POF1B, PPFIA4, PPM1K, PPP1R15A, PRDM16, PRKD2, PROCR, PROX1, PRPH, PRR15, PRRG4, PRSS16, PSG1,
PSG3, PSG4, PSG6, PSG7, PSG8, PSG9, PSMB10, PSME1, PSME2, PTGS2, PTK2B, PTN, PTPRR, PYHIN1, QPRT, RAB19, RAB42, RAET1E, RAET1G, RAET1L, RASEF, RASGEF1B, RASGRP3, RBCK1, RBM11,
RBM43, REC8, RELB, RET, RGS20, RGS4, RGS6, RICTOR, RIGI, RIPK2, RIPOR2, RNASEL, RND1, RND3, RNF122, RNF149, RNF19B, RNF213, ROBO4, RORA, RP2, RPS6KC1, RRAD, RRAGC, RRBP1,
RRN3, RRN3P2, RSAD2, RTP4, RUBCN, RUFY4, RUNX2, RXFP1, S1PR1, S1PR2, SAMD9L, SAMHD1, SAT1, SBK3, SCARB2, SCIN, SCN3A, SCN9A, SCX, SDK2, SEC16B, SEC24D, SECTM1, SELL, SEMA3A,
SEMA3D, SEMA4A, SERPINE1, SERPING1, SESN2, SH2D1B, SHFL, SHISA5, SHOC1, SLC12A7, SLC15A3, SLC16A12, SLC18B1, SLC1A3, SLC25A28, SLC2A12, SLC2A13, SLC30A1, SLC41A2, SLC6A9, SLC8A2, SLC9A9, SLC9C1, SLFN11, SLFN12,
SLFN12L, SLFN13, SLFN5, SLITRK2, SMIM14, SMIM31, SMPD3, SMTNL1, SOAT2, SOCS1, SP100, SP110, SP140, SP140L, SP6, SPAG6, SPOCK2, SPSB1, SPTA1, SQSTM1, SSC5D, ST8SIA4, STARD4, STARD5, STAT1,
STAT2, STC2, STEAP1, STEAP1B, STING1, STX17, SULF1, SUSD3, SUSD4, SWT1, SYNPO2, SYT13, SYTL3, TAC3, TACSTD2, TAGAP, TAP2, TAPBP, TAPBPL, TCAF2, TCAF2C, TCF4, TCN2, TCP11L2, TDRD7,
TENT5A, TENT5C, THEMIS2, THSD1, TLDC2, TLR1, TLR2, TLR3, TMC8, TMEM140, TMEM154, TMEM171, TMEM217, TMEM217B, TMEM229B, TMEM239, TMEM255A, TMEM62, TMEM92, TNFAIP3, TNFAIP6, TNFRSF8, TNFRSF9, TNFSF10, TNFSF13B,
TNFSF18, TNIP1, TRADD, TRAF1, TRAFD1, TRANK1, TREX1, TRIM14, TRIM21, TRIM25, TRIM36, TRIM38, TRIM56, TRPC4, TTC39B, TTLL6, TULP2, TYMP, UBA7, UBE2L6, UBQLNL, UGT3A1, UGT3A2, ULBP1, ULBP2,
ULBP3, UNC93B1, USP18, USP41P, VEGFC, VSIG10L, VWF, WARS1, WASHC4, WDR86, WFDC5, WHAMM, XAF1, XBP1, XDH, XIRP1, XIRP2, XRN1, ZBP1, ZBTB32, ZBTB42, ZBTB43, ZC3HAV1, ZCCHC2, ZEB2,
ZFP36, ZFYVE26, ZMYND15, ZNF107, ZNF208, ZNF296, ZNF608, ZNF729, ZNF91, ZNF99, ZNFX1
